phosphatidylinositol phosphate phosphatase activity
Dictyostelium discoideum, Gene Ontology annotations

Catalysis of the reaction: phosphatidylinositol phosphate(n) + H2O = phosphatidylinositol phosphate(n-1) + phosphate. This reaction is the removal of a phosphate group from a phosphatidylinositol phosphate.

Identifier: GO:0052866
Synonyms: phosphoinositide phosphatase activity
Parent terms: is a phosphatase activity
Child terms with annotated genes: phosphatidylinositol bisphosphate phosphatase activity (11); phosphatidylinositol trisphosphate phosphatase activity (9); phosphatidylinositol phosphate 5-phosphatase activity (6); phosphatidylinositol phosphate 4-phosphatase activity (3); phosphatidylinositol monophosphate phosphatase activity (16)
Aspect: molecular function
Evidence codes: IEA electronic annotation

Genes annotated directly (2):
- DDB_G0285967 (C2 tensin-type domain-containing protein): enables, IEA
- pten (3-phosphatidylinositol 3-phosphatase): enables, IEA

Further genes annotated to more specific terms (25):
DDB_G0289807, Dd5P1, DDB_G0289853, DDB_G0292920, DDB_G0269272, DDB_G0290653, pats1, Dd5P3, DDB_G0271610, DDB_G0281845, DDB_G0288731, DDB_G0293258, DDB_G0284481, sac1, DDB_G0289857, DDB_G0278311, DDB_G0269448, DDB_G0290005, Dd5P4, cnrN, DDB_G0281427, DDB_G0289979, DDB_G0275865, DDB_G0274537, Dd5P2
